Organism: Homo sapiens
Source: Harmonizome dataset Klijn et al., Nat. Biotechnol., 2015 Cell Line Gene CNV Profiles
Set type: cell line
Association: gene-cell line associations by copy number variation of gene across cell lines
Measurement: copy number variation by microarray

High copy number (1303):
RNPS1 MIR4717 MIR3677 MIR940 ECI1 CNTNAP1 CCR10 PLEKHH3 TUBG2 CNTD1 COA3 PSME3 BECN1 DNASE1L2 WNK4 LINC00671 AOC2 AOC3 AOC4P EZH1 CALR RAD23A ABCA3 HCRT GHDC
KCNH4 RAB5C STAT5B RAMP2-AS1 VPS25 RAMP2 HSD17B1 RETREG3 TUBG1 PSMC3IP COASY MLX HSPB9 KAT2A DHX58 NAGLU MIR5010 ATP6V0A1 MIR548AT ITGA2B SLC25A39 GRN RUNDC3A FAM171A2 UBTF
ZNF750 SLC4A1 ATXN7L3 TMUB2 ASB16-AS1 ASB16 HROB CAVIN1 G6PC1 IFI35 AARSD1 PTGES3L RUNDC1 RPL27 VAT1 GADD45GIP1 LRRC37A4P DAND5 NFIX LOC100134173 ARF2P LOC644172 LINC02210 LYL1 TRMT1
HEXIM1 HEXIM2 NKIRAS2 ZNF385C LOC100507656 DNAJC7 CNP ACBD4 STAT5A TBCD STAT3 TPTE RND2 E4F1 MPP3 G6PC3 TMEM101 NAGS LSM12 CD300LG PYY HDAC5 ODAD4 FN3K FN3KRP
FARSA BRCA1 FMNL1 PLEKHM1 NDUFAF8 ENDOV DCAKD NACC1 NMT1 SLC38A10 PLCD3 MIR4730 MAP3K14 IER2 CFAP97D1 STX10 TEPSIN SPATA32 ACLY RAB40B BAIAP2-DT RPTOR LOC100128105 MIR4315-1 ARHGAP27
ALYREF ARHGDIA ANAPC11 NPB NBR2 MIR4525 LGALS13 PCYT2 SIRT7 PPP1R27 GCGR P4HB SLC25A10 MCRIP1 CHMP6 MAFG RNF213 MAFG-AS1 PYCR1 NBR1 PPY MRPL12 OGFOD3 CCDC137 HEXD-IT1
HEXD CYBC1 NPTX1 GPATCH8 LOC100653247 LOC100294362 MPP2 KLHL11 TMEM106A MAP3K14-AS1 HIGD1B LINC00482 TMEM105 EFTUD2 RBFOX3 CCDC200 MIR4740 LOC100507520 LOC100130370 HGS ARL16 FOXK2 ADAM11 GJC1 NPLOC4
WDR45B CDC42EP4 CRHR1 CARD14 KRT17 OXLD1 DBF4B PDE6G KRT16 KRT42P SLC26A11 KRT14 LINC00910 FAM215A KLHL10 NT5C3B MYADML2 DUSP3 SGSH KRT19 KRT15 BAIAP2 ARL4D KRT13 EIF1
DNAH17 NARF NARF-IT1 MAPT FKBP10 KRT32 MEIOC CCDC43 FZD2 LINC00974 KRT9 RPL38 MGC16275 FAAP100 FSCN2 UTS2R TEX19 CCDC40 BAHCC1 SOST GAA MIR1268B KRT35 DCXR LRRC45
RAC3 ASPSCR1 NOTUM STRA13 STH RFNG GPS1 DUS1L TTYH2 MIR4316 TSPAN10 EIF4A3 GFAP DNAAF19 KRT31 LOC100505782 KIF18B C1QL1 KRT37 HAP1 CEP131 KRT38 GAST LINC00469 KRT36
CANT1 KRTAP17-1 KRTAP16-1 MEOX1 KRT34 LOC100653049 LGALS3BP CPSF4L P3H4 KRT33B KRT33A C1QTNF1 C1QTNF1-AS1 ENGASE ACTG1 LOC100134391 LOC400620 GPR142 FLJ45079 USP36 CYTH1 MAPT-AS1 CBX2 TBC1D16 CBX8
GET4 DUSP22 SPPL2C CBX4 KANSL1 PGS1 TIMP2 ENPP7 JUP BTBD17 METRNL DHX8 ETV4 MIR2117 KRT20 SUN1 KIF19 FLJ43681 LOC100505909 MAPT-IT1 KRTAP9-6 KRTAP9-7 CD300E CD300LF SDK2
MTNAP1 CD300LD-AS1 CEP295NL CD300LB CD300LD CD300C SEPTIN9 DNAI2 RAB37 GOSR2 SLC39A11 DNAAF5 CDK3 MIR3615 NHERF1 QTGAL TEN1-CDK3 TEN1 EVPL KRT12 NAT9 SAP30BP LMTK1 LOC100507494 KRT10-AS1
PVALEF CD7 SECTM1 RECQL5 LOC100132174 KRT10 GPRC5C WNT9B COG1 VCF1 SRP68 MIR1250 CSNK1D SSTR2 KRT23 CD300A SLC38A12 MIR338 MIR657 MIR3065 NSF PRKAR1B EXOC7 GALR2 ZACN
FBF1 MRPL38 WNT3 ERLN ITGB4 KRTAP9-8 KRTAP9-9 KRTAP9-3 KRTAP9-4 GRIN2C FDXR KRTAP9-1 KRTAP9-2 KRTAP4-1 KRTAP4-2 KRTAP4-3 KRTAP4-5 KRTAP4-4 KRTAP4-6 WBP2 TRIM47 RNF157-AS1 FOXJ1 ACOX1 MIR3186
UNC13D ADAP1 FASN MIR4739 LINC02078 TNRC6C KRT28 LOC100294341 KPNB1 MIR5089 SMIM5 KRTAP4-11 TRIM65 LLGL2 KRTAP4-9 KRTAP4-8 TMEM94 LINC00673 LINC00511 KRTAP2-1 KRTAP1-1 KRTAP3-1 KRTAP1-3 KRTAP1-5 KRTAP2-2
LOC100507351 TSEN54 CASKIN2 FADS6 KRT39 MYO15B CCDC57 KRTAP3-2 KRTAP3-3 KRTAP4-12 SEPTIN4 TMC6 GPER1 EFCAB13 RNF157 SEC14L1 UNK SUPT4H1 LRRC37A2 ARL17A KRT40 MTRNR2L9 GJD3 RARA OTOP3
OTOP2 MRPL45P2 NPEPPS COX19 SLC16A3 EPX RNF43 HSF5 MTMR4 GRB2 SOX9-AS1 CUEDC1 USH1G KRTAP4-7 KRTAP2-4 RPRML KRTAP2-3 CDC27 CDR2L MIR3678 AKAP1 ACSF2 SOX9 CHAD RSAD1
GGA3 CBX1 HID1 GALK1 MYL4 KRT26 MRPS7 LOC100287042 MIF4GD SLC25A19 TBKBP1 TEX14 KRT27 MSI2 AANAT RHBDF2 MRPL58 OSBPL7 UBE2O SPHK1 TSPOAP1-AS1 MRPS23 CDC6 DYNLL2 TOP2A
KCTD2 LPO ITGB3 LRRC46 MRPL10 MIR4738 MKS1 H3-3B SPRY3 FAM20C SCN4A MSL1 CCR7 TNS4 CHLSN LRRC59 EME1 LOC100128374 KRT25 TBX21 SLC16A5 SNX11 NFE2L1 VEZF1 SRSF1
ATP5PD KHDRBS2 MAD1L1 ARMC7 SNORD1A SNORD1B SNHG16 ST6GALNAC2 SP6 ICAM2 PRR29 IGFBP4 SCRN2 MXRA7 MIR636 SRSF2 MFSD11 JMJD6 METTL23 TSPOAP1 MYCBPAP SNORD1C PRCD NUP85 ERN1
MIR142 MIR4736 SOCS3 WIPF2 IL9R LOC100508175 RNY4P8 OR4D2 VAMP7 TMC8 CASC3 ST6GALNAC1 SYNGR2 AFMID BIRC5 PRPSAP1 MIR152 COPZ2 IL40 TK1 ANKFN1 NT5C EPN3 MGAT5B KRT24
MIR1203 MIR4655 UBALD2 ELFN1 MPO SUMO2 JPT1 QRICH2 LOC442497 FOXL3-OT1 LOC100131372 CYGB SP2 LOC100506325 RAPGEFL1 CSHL1 GH1 CD79B CSH1 SNORD104 SNORA50C CYB561 TEX2 INTS1 TCAM1P
NR1D1 GH2 CSH2 CDK5RAP3 PNPO LOC729683 LIMD2 ZFAND2A TMEM235 PSMC5 SMARCD2 SMARCE1 NSFP1 ARL17B LRRC37A FTSJ3 MRPL27 SNX8 NUDT1 C17orf67 THRA FOXK1 GPR146 MRM2 OR4D1
MIR3687-1 MIR3648-1 TEKT4P2 MED24 PRR15L KCNH6 MSX2P1 MAPK15 CCDC166 PDGFA FLJ44511 SNHG20 SCARNA16 STRADA IQANK1 SPOP SLC35B1 WIPI1 LINC02878 ACE MIR4664 SACK1H SKAP1 MIR635 PSMD3
DCAF7 NOG CSF3 XYLT2 RNF126P1 LOC100505620 AXIN2 DDX42 SPATA20 MIR10A HOXB4 HOXB5 HOXB3 TMEM184A KRT222 MAP3K3 MAFK LOC100128653 TOB1-AS1 TOB1 TFAMP1 SPAG9 SCPEP1 KAT7 WFIKKN2
COL1A1 PSMG3 CACNA1G-AS1 H1-9P TAC4 FLJ45513 TMEM100 PSMG3-AS1 DGKE TACO1 FAM117A NME1 LOC390806 ARSG NRBP2 NXPH3 ZNF707 SGCA RGS9 CACNG1 NME1-NME2 CYP2W1 LRRC3C GSDMA PRKCA
EIF3B PPP1R9B ITGA3 TSNARE1 CACNG5 TRIM25 MIR3614 MTVR2 COIL CCDC47 ANKRD40 PCTP NME2 HOXB-AS3 LRRC37A3 ANKRD40CL LUC7L3 TMEM92 CA10 SAMD14 ORMDL3 PDK2 LOC284080 HOXB1 LOC401296
HOXB6 CACNG4 MIR634 HOXB2 SCRIB TIGD5 PYCR3 GFUS MIR937 PUF60 PECAM1 DLX3 EEF1D AP5Z1 DLX4 HLF LRRC24 MMD LRRC14 MIR4315-2 ARHGAP39 PLEKHM1P1 MIR339 FAM20A ABCC3
RECQL4 PLEC C8orf82 LINC02089 ARHGAP27P1 RAD51C HOXB7 ZNF623 HOXB8 HOXB9 GSDMB MICALL2 PITPNC1 MIR661 POLG2 LOC100288866 MIR196A1 PRKAR1A ZNF652 OPLAH GPT PPP1R16A SLC33A2 GPAA1 SPATC1
MIR4656 TOM1L1 KIF2B SMPD5 AMZ2P1 EXOSC4 CYC1 PHOSPHO1 GNGT2 ABI3 MBTD1 KCNJ16 FLJ40194 SHARPIN MAF1 PHB1 GIP IGF2BP1 DDX5 MIR5047 MIR3064 GRINA LOC124685 COX11 ADGRB1
KCNJ2-AS1 RADIL PSMD12 WDR97 KCNJ2 SNF8 LY6S-AS1 UBE2Z SDK1 CACNA1G PARP10 SLC16A6 GNA13 TRIM37 LOC440446 UTP18 FOXH1 CEP112 LOC100507002 NAPRT LY6E UNCX PPM1E ATP5MC1 HELZ
AMZ2 KIFC2 MMD2 TANC2 YPEL2 IQCE DHX40 B4GALNT2 MROH1 CLTC-IT1 CEP95 NGFR LOC100505739 SKA2 ZNF251 CLTC ACTG1P4 HGH1 WIPI2 MIR548D2 MIR548AA2 MIR454 MIR301A RPL8 ZNF34
PRR11 C17orf58 GHRHR ZFTRAF1 LOC100507642 PAPOLB MARCHF10 MRC2 LOC100294336 PTRH2 LINC00051 NCOA2 SMG8 MIR4729 MINDY4 BOP1 RNF216P1 KANSL1-AS1 CALCOCO2 STXBP4 HOXB13 LOC440461 GDPD1 TOP1MT PRAC2
INMT-MINDY4 MIR3185 PRAC1 BPTF SULF1 LOC100505718 LY6E-DT AMZ1 ZFP41 MROH6 VMP1 NOL11 SNORA38B MAP2K6 LOC100507316 GLI4 SCX MIR4472-1 GNA12 GSDMD ZNF696 ZNF517 CHCT1 LOC100506882 ZPBP2
APPBP2 MED13 BCAS3 TBX2 SLCO5A1 TTLL6 PPM1D RBAKDN INTS2 ZNF890P HSF1 MIR21 LOC100130027 DLGAP1-AS3 SMURF2 AQP1 APOH KPNA2 RBAK-RBAKDN WFDC21P GPIHBP1 LOC100288562 REXO1L2P REXO1L1P PRDM14
USP32 TONSL RBAK LOC653653 SCARNA20 CA4 HEATR6 MIR1302-7 LINC00674 MIR4737 RHPN1-AS1 LOC286189 HOXA7 HOXA-AS3 HOXA6 LOC100129596 MIR633 TBX4 PREX2 SLC29A4 ABCA9 HOXA5 IKZF3 RHPN1 VPS28
SLC39A4 LINC02875 PTDSS1 LOC100507258 RBIS INMT MTERF3 DGAT1 C8orf34 HOXA9 TNRC18 SDCBPP2 HOXA10-HOXA9 CHST12 TUBD1 METTL2A ZC3H3 LY6H SCRT1 CA1 CRHR2 TBC1D3P1-DHX40P1 JRK ARC CA2
CARD11 HOXA11 HOXA10 HOXA11-AS MIR196B HOXA10-AS TLK2 ZFHX4 CA3 HOXA13 HOTTIP HOXA4 UQCRB MIR4728 GRB7 MIEN1 ABCA10 GDF6 MIR4524B MIR4524A CA13 CATSPERQ ABCA6 RPS6KB1 MIR1234
CPSF1 FBXL6 EYA1 DENND3 ZFHX4-AS1 MIR939 SLC52A2 ADCK5 LOC100288310 DAGLB MAFA CYP11B2 TSPYL5 TTYH3 KCNB2 HOXA-AS2 FBXL18 EFCAB3 ZNF7 ABCA5 E2F5 ABCA8 RNFT1 HOXA3 TBC1D3P2
RNF216 TERF1 RAC1 GARS1 EVX1 NACA2 RNF216-IT1 FSCN1 MIR589 USP42 MTURN SBSPON LOC100129484 BRIP1 LOC401320 CBX3 HNRNPA2B1 SLC45A4 MIR550A1 ZNRF2 MIR550B1 DKFZP586I1420 BRAT1 LRRCC1 NFE2L3
PEX2 ITPRID1 LOC100288712 MATN2 COMMD5 TRAPPC9 RUNX1T1 MSC SCRN1 LFNG CPQ MIR4648 LOC392232 LINC01176 SLURP1 ADCYAP1R1 THEM6 ACTB EIF2AK1 PSCA TRAM1 NOD1 LYPD2 ZNF250 CYTH3
GGCT JPH1 LOC100132891 ZNF704 MRPS28 LOC100288181 AIMP2 LY6K TPD52 TRPA1 HOXA2 LOC100506558 FLJ39080 KDELR2 NEUROD6 MIR2052 PSKH2 PLEKHA8 SNORA72 RPL30 FKBP14 LYNX1 LOC100506236 ZNF815P PDE1C
CYP11B1 XKR9 BMPER MIR148A ZNF16 PPP1R17 LOC286190 LY6D LACTB2 PMS2 RSPH10B CCZ1 OCM WIPF3 FLJ20712 GML LINC02860 STAU2 PI15 ERICH5 LOC100131910 SNX10 UBE2W RALYL MIR5681A
MIR5681B ZBTB10 IMPA1 CHN2 SLC10A5 ZFAND1 SDC2 HOTAIRM1 LY96 MIR5708 AMY2B CNBD1 FLJ46284 ATP6V0D2 ELOC TMEM70 LOC100500773 CPVL RDH10 STAU2-AS1 CHMP4C HOXA1 LAPTM4B SP8 ZNF12
FAM135B RPL7 PAG1 ZC2HC1A GDAP1 IL7 NDUFAF6 PKIA MIR5695 HEY1 TRIQK SNX16 ZNF853 LINC02906 SLC7A13 RIDA LOC100506497 FABP5 CREB5 GRID2IP COL22A1 PMS2CL INTS15 PRR15 MTDH
CNGB3 LOC100130301 MIR3150B MIR3150A LOC286149 LOC100506538 RSPH10B2 TRIL LOC441204 FAM220A LINC01300 AMY2A NPSR1-AS1 MROH5 CIBAR1-DT C8orf33 ZDHHC4 DCAF4L2 POP1 LOC100506725 KCNK9 OSBPL3 FABP12 PMP2 FABP9
SLEAR NPSR1 CCZ1B CPNE3 STMN2 PALS2 EMC2 EIF3E KCNS2 FABP4 RPL23P8 ZNF252P-AS1 CRISPLD1 ZNF252P GPR20 RSPO2 TMED10P1 TP53INP1 PLEKHF2 NCALD WWP1 COXFA4 PTP4A3 TWIST1 CFAP418-AS1
GEM LSM5 HERPUD2 CHRAC1 RMDN1 FLJ45872 DNAH11 LOC100506289 LOC646762 KIAA0087 HIBADH NPY KHDRBS3 NIPAL2 LOC100130673 GSDME JAZF1-AS1 ZNF706 TBX20 SYBU ABCB5 LOC401317 SPMIP4 FERD3L MMP16
BBS9 DPY19L2P1 ZNRF2P2 NPVF AGO2 TMEM64 MIR550A3 PDP1 MIR378D2 CCNE2 EBAG9 ESRP1 DPY19L2P3 RAD54B NACA4P JAZF1 LINC01298 DPY19L1 AVL9 MIR4661 MIR548N TAX1BP1 LOC100506351 VIRMA LOC286094
LOC401324 CFAP418 SKAP2 RBM12B CYCS SLC26A7 CDH17 PIP4P2 NT5C3A RP9 TMEM67 ZFAT CIBAR1 FP6628 LOC100288748 TG FSBP RBM12B-AS1 C8orf88 DPY19L1P1 LRRC69 MIR550A2 MIR550B2 ZNRF2P1 INTS8
HNF4G AGMO STK3 NECAB1 LINC00997 FKBP9 OTUD6B-AS1 GRHL2 OTUD6B DPY19L4 KLF10 KLHL7 RAPGEF5 CALB1 MIR875 MIR599 OSGIN2 UBR5 VPS13B ZFAT-AS1 NUP42 GPNMB MALSU1 RRM2B BAALC
DGKB DECR1 DCSTAMP

Low copy number (312):
MIR548M, FAM133A, MLLT1, HIF1AN, MIR1270, RFX2, SLC25A23, SLC25A41, KHSRP, TUBB4A, DENND1C, CRB3, MIR3940, LOC390877, GTF2F1, LOC100130856, LOC100128568, RANBP3, MGAM, ACSBG2, KIAA1549, TNFSF9, UHRF1, ADGRE1, AKR1B1,
NDUFB8, SEC31B, SCD, BLOC1S2, LEP, PKD2L1, ADGRE4P, PAX2, GARIN1B, CAPS, PSPN, ALKBH7, TINCR, FHAD1, SAFB2, ACER1, CLPP, SAFB, PTPRS, MICOS13, PLXNA4, HSD11B1L, LRRC4, RPL36, FLJ40288,
LOC100130169, ADCK2, TMEM178B, PLA2G2C, UBXN10, MIR4747, LONP1, TBXAS1, STRA8, MIR593, WDR91, SLC13A4, FAM180A, DISP3, MIR29A, MIR29B1, DRAXIN, MAD2L2, FBXO6, KIAA2013, FBXO2, FBXO44, FAM131C, LOC100506937, PLA2G2D,
PLA2G2F, MGC27345, CYREN, GCC1, ARF5, FSCN3, MST1L, FAM231C, RNU1-4, MFN2, TMEM140, CUEDC2, PSD, FBXL15, NFKB2, IRF5, CPA4, RBM28, ATP6V0A4, CLEC2L, CAMK2N1, ZC3HAV1, ZC3HAV1L, DENND2A, WNT8B,
NKX2-3, MUL1, FAM43B, ZNRF4, OLMALINC, FUT5, FUT3, HIPK2, C10orf95, MIR146B, C10orf95-AS1, SLC68A1, ACTR1A, FUT6, NRTN, DUS3L, TMEM213, LOC407835, TSPAN33, SMO, MKRN1, GARIN1A, LINC01000, CALU, OPN1SW,
SMKR1, ALDH4A1, TAS1R2, KLRG2, IFFO2, MIR1290, ZBTB17, NDUFA11, AADACL3, PADI3, PARP12, CPA2, PRR22, ABCC2, TNFRSF8, MIR335, MEST, MESTIT1, COPG2, RNA5SP244, MIR183, MIR182, MIR96, NRF1, DENND11,
SND1, LOC400743, LOC440570, NBPF1, MST1P2, RNU1-3, FAM231A, FAM231B, CROCCP2, VMAC, WEE2, CEP41, PADI4, TSGA13, MIR7-3HG, UBE2H, PADI6, MIR7-3, CIROZ, WEE2-AS1, PADI2, DPP9, LINC-PINT, AKR1B10, AKR1B15,
AGK, PLA2G5, EFHD2, ZC3HC1, RCC2, SLC37A3, RAB19, LOC100130880, WNT4, MIR4418, MIR4695, MYOM3, RNU5E-1, INSR, SLC35B4, SPEN, TMCO4, DPP9-AS1, TLL2, CREB3L2, ESPNP, ARRDC5, ZNF557, KDM7A-DT, MBD3L2,
MBD3L3, MBD3L4, MBD3L5, LOC729458, FLJ25758, CWF19L1, MIR3972, CPLANE2, PLOD1, KLF14, LOXL4, BPGM, TRPV6, DDI2, SOFU1, EPHB6, TRPV5, CATSPERD, KEL, CAPZB, MIR4632, FEM1A, TICAM1, LOC644083, LOC284632,
IFNLR1, STRIP2, TNFRSF1B, VAV1, PLEKHM2, HTR6, NBL1, KDM7A, MICOS10-NBL1, UBIAD1, MTPN, LUZP6, IL22RA1, AHCYL2, CTRC, TPI1P2, PLIN5, LRG1, FSD1, STAP2, NEURL1, AGMAT, SEMA6B, OTUD3, PLA2G2E,
MPND, CALD1, PLA2G2A, TMIGD2, PLIN4, TNPO3, CELA2A, SND1-IT1, RNU1-1, LRGUK, PLIN3, STPG1, MIR3675, MIIP, RNU1-2, PRRT4, DNAJC16, SH3GL1, MIR1287, PYROXD2, GRHL3, IMPDH1, METTL2B, HILPDA, SHD,
AGTRAP, CROCC, NBPF3, CLCNKB, MICOS10, GIMAP8, SVOPL, TMEM139, CASP2, CALHM3, GSTK1, NIPAL3, TLE5, PAX4, SGTA, IFNK, MOB3B, REXO6P, C9orf72, HSPB7, CLCNKA, SPATA21, THOP1, SLC39A3, CHPF2,
FBXO42, TLE2, MIR4746, CHAF1A, UBXN6, SRARP, NECAP2, KCNH2, NPPA, NPPA-AS1, NPPB, CELA2B

Set: NCI-H2795
cell line derived from lung (Klijn et al., Nat. Biotechnol., 2015)
